Gene list: congenital malformation of the right heart
Species: Homo sapiens
Database: Harmonizome dataset HPO Gene-Disease Associations
Link: http://compbio.charite.de/hpoweb/showterm?id=HP:0011723
Set type: phenotype
Association: gene-phenotype associations by mapping disease genes to disease phenotypes
Measurement: association by data aggregation

Genes (9):
SEMA3E, TBX1, NKX2-6, GATA6, WASHC5, NKX2-5, CHD7, CFC1, GDF1
